# positive regulation of dendritic spine development

Organism: Danio rerio
Source: Gene Ontology annotations
Aspect: biological process
Evidence codes: ISS sequence or structural similarity

Any process that increases the rate, frequency, or extent of dendritic spine development, the process whose specific outcome is the progression of the dendritic spine over time, from its formation to the mature structure.

Genes annotated directly (2):
- llph (LLP homolog, long-term synaptic facilitation factor): involved in, ISS
- zgc:110006 (zgc:110006): involved in, ISS

Further genes annotated to more specific terms (1):
caprin2

Identifier: GO:0060999
Parent terms: is a positive regulation of developmental process; is a regulation of dendritic spine development
Regulates: positively regulates dendritic spine development
Child terms with annotated genes: positive regulation of dendritic spine morphogenesis (1)
